Platybasia
Homo sapiens, DisGeNET, all sources

UMLS: C0032209
Class: Congenital Abnormality

Score 0.1 to 0.3 (18):
ARVCF, COL1A1, COL1A2, COMT, FLNB, GP1BB, NID1, NOTCH2, NOTCH3, RREB1, TBX1, HIRA, UFD1, SEC24C, DKK1, SIK3, ZBTB20, JMJD1C
